Organism: Homo sapiens
Source: Harmonizome dataset CTD Gene-Chemical Interactions
Set type: chemical
Association: gene-chemical associations by manual literature curation
Measurement: association by literature curation

Genes (18):
- KRT8 (keratin 8)
- MAPK3 (mitogen-activated protein kinase 3)
- LCK (LCK proto-oncogene, Src family tyrosine kinase)
- EGFR (epidermal growth factor receptor)
- STAT3 (signal transducer and activator of transcription 3)
- POU5F1 (POU class 5 homeobox 1)
- HRAS (HRas proto-oncogene, GTPase)
- ITGB2 (integrin subunit beta 2)
- AREG (amphiregulin)
- RAF1 (Raf-1 proto-oncogene, serine/threonine kinase)
- PRKCA (protein kinase C alpha)
- SRC (SRC proto-oncogene, non-receptor tyrosine kinase)
- RAP1A (RAP1A, member of RAS oncogene family)
- DYRK1A (dual specificity tyrosine phosphorylation regulated kinase 1A)
- CTNNB1 (catenin beta 1)
- MAPK1 (mitogen-activated protein kinase 1)
- KRT18 (keratin 18)
- RPS6KA1 (ribosomal protein S6 kinase A1)

Gene set: SU 6656
Link: http://ctdbase.org/detail.go?type=chem&acc=C416927
